Set: HP_FOCAL_RETINAL_ARTERIOLAR_CONSTRICTION
Species: Homo sapiens
Database: MSigDB 2026.2.Hs, Human Phenotype Ontology
Description: Focal retinal arteriolar constriction. Focal decreased retinal arteriolar diameters, which may decrease blood flow and slow oxygen delivery to regions of the retina. [https://orcid.org/0000-0002-0736-9199]
Exact source: HP:0008043

Members (8):
TULP1, IDH3G, PRPF3, BEST1, RPGRIP1, COL4A3, COL4A4, COL4A5
